Organism: Homo sapiens
Source: BloodGen3 blood transcription modules
Method: co-expression across 16 blood transcriptome conditions

Genes (35):
AFF1 CLIP1 GP6 CALD1 TCN2 TSR1 ZKSCAN1 RFNG DHRS9 HS.133181 HS.170991 HS.561105 HS.571151 H2BC18 CAV2 H2BC7 RAB43 SLC49A3 LOC643720 MSRB3 MLKL LOC729732 FAM27E3 VAV3 GPD2 SUCNR1 GUCY1B1 PCSK6
MPIG6B KCNE3 RTN3 CYTOR CD24 DPY19L3 H4C5

Module: M16.62
Module aggregate: A33
